Organism: Mus musculus
Source: Alliance of Genome Resources disease annotations
Evidence codes: IEA electronic annotation; TAS traceable author statement

Associated genes (1):
- Kiss1r (KISS1 receptor): implicated, TAS (Kiss1r<tm1Gstn>) PMID:14652023; TAS (Kiss1r<tm1Rla>) PMID:17595229; TAS (Kiss1r<tm1Coll>) PMID:14573733; 1 more | implicated via orthology, IEA based on KISS1R (Hsa)

Disease: hypogonadotropic hypogonadism 8 with or without anosmia
A hypogonadotropic hypogonadism that has material basis in homozygous or compound heterozygous mutation in the KISS1R gene on chromosome 19p13, sometimes in association with mutation in other genes.
Identifier: DOID:0090074
Synonyms: HH8
Parent terms: is a autosomal recessive disease; is a hypogonadotropic hypogonadism; is a Olfaction Disorders
